Organism: Homo sapiens
Source: Harmonizome dataset TargetScan Predicted Nonconserved microRNA Targets
Set type: microRNA
Association: target gene-microRNA associations predicted using nonconserved miRNA seed sequences
Measurement: association by computational motif search

Genes (357):
KCNH5 CDKN2B PARM1 GEMIN2 AFF4 DSG4 WDHD1 NAV1 ANKRD28 TCHHL1 CAB39 ETFBKMT KDM1B PTPRK PIGB CFAP97 GABARAPL1 RAB7A DNAI2 NUDT7 HK1 CATSPER2 DHX9 P2RX5 DSC3
LRRC10 PRLR LRRN4 SMCR8 PRSS35 PLEKHG7 NOCT ANXA8L1 ANXA8 TMEM117 BTBD7 VSX1 TIMM17A ATAD2 CD200 CPNE3 CD38 DRC3 CT62 DRAM2 SWI5 SEMA5B MARCHF4 NBPF4 IL22
FDX1 IRAK3 LOC100287036 ANTXR1 ACP6 L3MBTL1 SCP2 NBPF14 BCL2L13 RGS3 CCR7 HTR3A LRRC18 ZNF684 UTS2B RDH10 CLEC18B HSD17B11 SQSTM1 SNTB1 TLR7 TLR5 RNFT2 CYP17A1 CUX2
RAPGEF1 GPR85 BASP1 P2RY4 CLEC18C ISOC1 DPT SLC7A11 CRTC3 STK36 CLEC18A TMEM95 ZNF605 SMIM5 VBP1 C5orf63 DMXL2 SET CREM S1PR5 RORB JADE1 MYPN GATA5 KRT4
PRMT2 PHTF2 HMGCS1 EPN3 TBC1D12 TESMIN SLCO2A1 ABCB5 PDE8A TSPYL1 SLC4A7 PUS10 TPR OTUD1 DBI C2orf72 ZNF37A PDS5B AARS2 COL4A2 INHBC MMGT1 CASP9 SYNPO2L UCP3
RAB31 SUB1 NUTF2 CCNE1 TMEM132C ERVFRD-1 KANK4 SRD5A3 MIR646HG SLA2 CPSF4L ABHD4 MMAB ZHX1-C8orf76 CHST15 ZBED3 LHPP PRR14L CYP26A1 CLEC7A FZD1 SOX1 FGF8 AFF1 INSL3
TRIL TAF1L APOBR FCMR RABGAP1 ZNF474 IRAK2 LYSMD4 MTRF1L NCOA2 MGAT4A UBAP1L B4GALNT2 TMEM185B SEZ6L CAPRIN2 NOS1 PRR15 CRAT CEACAM6 POGLUT3 NBPF15 GALNT4 SYNE2 SH3BP4
KLHL9 NBPF3 COQ9 SNCAIP NDST1 KLK4 ZNF582 MC2R CYP11B1 SPEG KCTD15 STX17 STX11 PDE1C NR2E1 FGD2 KRTAP13-1 POC1B-GALNT4 BTN3A2 TMEM229B COPS7B SLC19A4P CGGBP1 LRCH1 TARS3
DAP RHOBTB1 CYTH3 POPDC1 DNAJC5G ZDHHC14 PRXL2C NFAM1 ANKRD34B AKAP19 DLD SLC22A7 ZC3H15 ENTPD6 ADGRG5 HBD COBLL1 C9orf57 ERAP1 SMCO3 ZNF234 MRE11 POLR1D CROT OR2H1
C19orf84 MTF1 NUP43 TUB TEX15 ZXDB NKX3-1 CLEC1A PCSK2 VSIG10 NSG2 LOC100507462 SLC4A8 ZNF548 HECW1 CLDN16 CNPY2 PPP1R12B CAMKK2 FNDC10 TAB2 FRS2 AQP2 TMEM196 PCDHB4
TRIM36 B3GNT9 GLT8D1 BCCIP MUC21 CREB5 PSMC2 EIF4E ZIC5 COL6A3 FAM111B E2F5 CGNL1 C16orf54 AFG2A ZDHHC19 AKAP6 PEX2 MARCHF7 OR9Q1 ADGRA2 ARPP21 ATG5 GNRHR SCML1
FUCA1 SIK2 STMN1 LARS2 HMGXB4 EBF3 SLK DEPDC1B TSHR ASXL3 CYYR1 DPY19L2 VPS13A CEND1 CNGB1 PDIA6 ZNF107 CHM C12orf42 MRPL15 SLC22A14 DISC1 STOX1 NYAP1 CLIP3
RNF213 GABBR2 COPB2 METTL15 TCIM RNLS MS4A10 HGH1 SHROOM2 CCDC144NL TMPRSS12 AK5 GRIK2 DAG1 GRM6 S100A7A CORO2A ACAT1 ARRB1 HCK LRRC7 SPRTN CLDN20 ZNF84 GPR68
LGSN APC RHBDD2 PEX5L TSLIG3A TMEM170A PIN4 CNNM3 MAGI1 SULT1C2 LOC389831 FANCI DEPDC4 LHX4 EGF SWT1 KDELR3 C1QC AGTR1 ITGA2 HAPSTR1 HSD3B2 ICMT OLFM1 INSC
SMARCE1 SVIL CNTFR HEPHL1 SH3TC2 GRIN2A CAPRIN1

Set: hsa-miR-1256
microRNA 1256. microRNAs (miRNAs) are short (20-24 nt) non-coding RNAs that are involved in post-transcriptional regulation of gene expression in multicellular organisms by affecting both the stability and translation of mRNAs. miRNAs are transcribed by RNA polymerase II as part of capped and polyadenylated primary transcripts (pri-miRNAs) that can be either protein-coding or non-coding. The primary transcript is cleaved by the Drosha ribonuclease III enzyme to produce an approximately 70-nt stem-loop precursor miRNA (pre-miRNA), which is further cleaved by the cytoplasmic Dicer ribonuclease to generate the mature miRNA and antisense miRNA star (miRNA*) products. The mature miRNA is incorporated into a RNA-induced silencing complex (RISC), which recognizes target mRNAs through imperfect base pairing with the miRNA and most commonly results in translational inhibition or destabilization of the target mRNA. The RefSeq represents the predicted microRNA stem-loop. [provided by RefSeq, Sep 2009] (NCBI Entrez Gene Database, 100302155)
Link: http://www.targetscan.org/cgi-bin/targetscan/vert_70/targetscan.cgi?mirg=hsa-miR-1256
